# PD228741

Organism: Homo sapiens
Source: Probes & Drugs

Targets (7):
- ALDH1A1 (aldehyde dehydrogenase 1 family member A1): biochemical pActivity 4.5
- HTT (huntingtin): biochemical pActivity 4.45
- KDM4E (lysine demethylase 4E): biochemical pActivity 4.55
- KMT2A (lysine methyltransferase 2A): biochemical pActivity 4.8
- MEN1 (menin 1): biochemical pActivity 4.8
- POLB (DNA polymerase beta): biochemical pActivity 4.4
- RORC (RAR related orphan receptor C): biochemical pActivity 6.25
